Set: FAF1-AS1
Species: Homo sapiens
Database: Enrichr library lncHUB lncRNA Co-Expression
Set type: genes whose expression correlates most with the named gene across public RNA-seq samples
Resource: https://amp.pharm.mssm.edu/lnchub/

Genes (100):
- ADAM20 (ADAM metallopeptidase domain 20)
- AGO3 (argonaute RISC catalytic component 3)
- ALMS1 (ALMS1 centrosome and basal body associated protein)
- ANKAR (ankyrin and armadillo repeat containing)
- ANKRD36 (ankyrin repeat domain 36)
- ANKRD36B (ankyrin repeat domain 36B)
- ANKRD36C (ankyrin repeat domain 36C)
- ANKRD61 (ankyrin repeat domain 61)
- ARID1B (AT-rich interaction domain 1B)
- ARID2 (AT-rich interaction domain 2)
- ARL17A (ARF like GTPase 17A)
- ATAD2B (ATPase family AAA domain containing 2B)
- BAZ2B (bromodomain adjacent to zinc finger domain 2B)
- BDP1 (BDP1 general transcription factor IIIB subunit)
- BIRC6 (baculoviral IAP repeat containing 6)
- BRWD1 (bromodomain and WD repeat domain containing 1)
- BTBD18 (BTB domain containing 18)
- C11orf65 (chromosome 11 open reading frame 65)
- C6orf163 (chromosome 6 open reading frame 163)
- CD160 (CD160 molecule)
- CHD9 (chromodomain helicase DNA binding protein 9)
- EBLN2 (endogenous Bornavirus like nucleoprotein 2)
- GCNT7 (glucosaminyl (N-acetyl) transferase family member 7)
- GDAP2 (ganglioside induced differentiation associated protein 2)
- GPR18 (G protein-coupled receptor 18)
- GPR52 (G protein-coupled receptor 52)
- HELB (DNA helicase B)
- HELZ (helicase with zinc finger)
- HMBOX1 (homeobox containing 1)
- INO80D (INO80 complex subunit D)
- JMJD1C (jumonji domain containing 1C)
- KMT2A (lysine methyltransferase 2A)
- KMT2C (lysine methyltransferase 2C)
- LCOR (ligand dependent nuclear receptor corepressor)
- LRRC37A (leucine rich repeat containing 37A)
- MBD5 (methyl-CpG binding domain protein 5)
- MGA (MAX dimerization protein MGA)
- MYSM1 (Myb like, SWIRM and MPN domains 1)
- N4BP2L2 (NEDD4 binding protein 2 like 2)
- NFAT5 (nuclear factor of activated T cells 5)
- NKTR (natural killer cell triggering receptor)
- NOTCH2NLA (notch 2 N-terminal like A)
- OCLM
- PBOV1 (prostate and breast cancer overexpressed 1)
- PHC3 (polyhomeotic homolog 3)
- PHIP (PHIP subunit of CUL4-Ring ligase complex)
- POU5F2 (POU domain class 5, transcription factor 2)
- PROX2 (prospero homeobox 2)
- PUS7L (pseudouridine synthase 7 like)
- RC3H1 (ring finger and CCCH-type domains 1)
- REL (REL proto-oncogene, NF-kB subunit)
- RPAP2 (RNA polymerase II associated protein 2)
- SHPRH (SNF2 histone linker PHD RING helicase)
- SMG1 (SMG1 nonsense mediated mRNA decay associated PI3K related kinase)
- SPATA31G1 (SPATA31 subfamily G member 1)
- SPDYE1 (speedy/RINGO cell cycle regulator family member E1)
- SPDYE16 (speedy/RINGO cell cycle regulator family member E16)
- SPDYE2 (speedy/RINGO cell cycle regulator family member E2)
- SPDYE21 (speedy/RINGO cell cycle regulator family member E21)
- SPDYE2B (speedy/RINGO cell cycle regulator family member E2B)
- SPDYE5 (speedy/RINGO cell cycle regulator family member E5)
- SPDYE6 (speedy/RINGO cell cycle regulator family member E6)
- SPDYE9 (speedy/RINGO cell cycle regulator family member E9)
- SREK1 (splicing regulatory glutamic acid and lysine rich protein 1)
- SUMO4 (small ubiquitin like modifier 4)
- TAS2R13 (taste 2 receptor member 13)
- TAS2R19 (taste 2 receptor member 19)
- TAS2R20 (taste 2 receptor member 20)
- TAS2R3 (taste 2 receptor member 3)
- TAS2R30 (taste 2 receptor member 30)
- TAS2R31 (taste 2 receptor member 31)
- TAS2R4 (taste 2 receptor member 4)
- TAS2R43 (taste 2 receptor member 43)
- TAS2R46 (taste 2 receptor member 46)
- TAS2R50 (taste 2 receptor member 50)
- TET2 (tet methylcytosine dioxygenase 2)
- TMPPE (transmembrane protein with metallophosphoesterase domain)
- TNRC6B (trinucleotide repeat containing adaptor 6B)
- TSSK4 (testis specific serine kinase 4)
- TYW5 (tRNA-yW synthesizing protein 5)
- UBN2 (ubinuclein 2)
- USF3 (upstream transcription factor family member 3)
- USP34 (ubiquitin specific peptidase 34)
- VPS13B (vacuolar protein sorting 13 homolog B)
- VPS13C (vacuolar protein sorting 13 homolog C)
- WDPCP (WD repeat containing planar cell polarity effector)
- ZBTB37 (zinc finger and BTB domain containing 37)
- ZNF141 (zinc finger protein 141)
- ZNF207 (zinc finger protein 207)
- ZNF26 (zinc finger protein 26)
- ZNF292 (zinc finger protein 292)
- ZNF451 (zinc finger protein 451)
- ZNF460 (zinc finger protein 460)
- ZNF518A (zinc finger protein 518A)
- ZNF717 (zinc finger protein 717)
- ZNF782 (zinc finger protein 782)
- ZNF808 (zinc finger protein 808)
- ZNF81 (zinc finger protein 81)
- ZNF852 (zinc finger protein 852)
- ZNF891 (zinc finger protein 891)
